# HB5 binding targets (part 2 of 3)

Organism: Arabidopsis thaliana
Source: Plant Cistrome DAP-seq (O'Malley et al. 2016)
Assay: DAP-seq on native, methylated leaf genomic DNA
Peaks: 24687
Target rule: peak summit from 1,000 bp upstream to 200 bp downstream of the gene start

Genes with a peak near their start, continued:
AT3G05860, AT3G05905, AT3G05910, AT3G05920, AT3G05936, AT3G05950, AT3G06090, AT3G06130, AT3G06180, AT3G06210, AT3G06330, AT3G06590, AT3G06620, AT3G06660, AT3G06750, AT3G06760, AT3G06770, AT3G06990, AT3G07010, AT3G07110, AT3G07195, AT3G07270, AT3G07310, AT3G07320, AT3G07400,
AT3G07425, AT3G07460, AT3G07500, AT3G07510, AT3G07570, AT3G07600, AT3G07620, AT3G07660, AT3G07670, AT3G07730, AT3G07870, AT3G07940, AT3G07950, AT3G08030, AT3G08490, AT3G08530, AT3G08650, AT3G08762, AT3G08840, AT3G09000, AT3G09020, AT3G09140, AT3G09160, AT3G09320, AT3G09505,
AT3G09735, AT3G09950, AT3G09960, AT3G09975, AT3G10040, AT3G10090, AT3G10180, AT3G10185, AT3G10190, AT3G10195, AT3G10200, AT3G10290, AT3G10300, AT3G10310, AT3G10320, AT3G10330, AT3G10510, AT3G10590, AT3G10815, AT3G10820, AT3G10900, AT3G10970, AT3G10974, AT3G10980, AT3G11100,
AT3G11320, AT3G11530, AT3G11560, AT3G11590, AT3G11680, AT3G11690, AT3G11780, AT3G11800, AT3G11920, AT3G12390, AT3G12502, AT3G12510, AT3G12650, AT3G12710, AT3G12730, AT3G12760, AT3G12775, AT3G12830, AT3G12835, AT3G12915, AT3G12930, AT3G13000, AT3G13040, AT3G13061, AT3G13062,
AT3G13120, AT3G13130, AT3G13225, AT3G13227, AT3G13240, AT3G13277, AT3G13310, AT3G13335, AT3G13340, AT3G13370, AT3G13432, AT3G13437, AT3G13480, AT3G13560, AT3G13610, AT3G13650, AT3G13670, AT3G13672, AT3G13686, AT3G13700, AT3G13740, AT3G13760, AT3G13830, AT3G13880, AT3G13990,
AT3G14067, AT3G14075, AT3G14185, AT3G14190, AT3G14205, AT3G14240, AT3G14250, AT3G14260, AT3G14280, AT3G14395, AT3G14490, AT3G14520, AT3G14540, AT3G14560, AT3G14830, AT3G14840, AT3G14855, AT3G14880, AT3G14920, AT3G15070, AT3G15080, AT3G15110, AT3G15115, AT3G15200, AT3G15220,
AT3G15240, AT3G15300, AT3G15350, AT3G15351, AT3G15356, AT3G15358, AT3G15395, AT3G15470, AT3G15518, AT3G15530, AT3G15605, AT3G15610, AT3G15630, AT3G15640, AT3G15650, AT3G15690, AT3G15700, AT3G15740, AT3G15750, AT3G15760, AT3G15770, AT3G15810, AT3G15860, AT3G15870, AT3G15940,
AT3G15960, AT3G16070, AT3G16117, AT3G16120, AT3G16180, AT3G16330, AT3G16370, AT3G16432, AT3G16530, AT3G16650, AT3G16660, AT3G16670, AT3G16680, AT3G16700, AT3G16780, AT3G16800, AT3G16820, AT3G16840, AT3G16850, AT3G16880, AT3G16895, AT3G16900, AT3G16930, AT3G17060, AT3G17155,
AT3G17160, AT3G17225, AT3G17230, AT3G17265, AT3G17340, AT3G17350, AT3G17400, AT3G17430, AT3G17480, AT3G17500, AT3G17550, AT3G17560, AT3G17740, AT3G17750, AT3G17800, AT3G17850, AT3G17920, AT3G18020, AT3G18060, AT3G18170, AT3G18330, AT3G18360, AT3G18410, AT3G18420, AT3G18430,
AT3G18460, AT3G18500, AT3G18560, AT3G18773, AT3G18840, AT3G18900, AT3G18930, AT3G18952, AT3G19002, AT3G19030, AT3G19035, AT3G19055, AT3G19070, AT3G19184, AT3G19274, AT3G19320, AT3G19340, AT3G19360, AT3G19370, AT3G19400, AT3G19530, AT3G19680, AT3G19850, AT3G19895, AT3G19940,
AT3G19990, AT3G20030, AT3G20150, AT3G20260, AT3G20270, AT3G20460, AT3G20490, AT3G20590, AT3G20610, AT3G20640, AT3G20650, AT3G20655, AT3G20800, AT3G20820, AT3G20885, AT3G20890, AT3G20920, AT3G20930, AT3G20966, AT3G21080, AT3G21170, AT3G21330, AT3G21351, AT3G21540, AT3G21600,
AT3G21620, AT3G21670, AT3G21680, AT3G21690, AT3G21770, AT3G21910, AT3G21940, AT3G21950, AT3G21960, AT3G22040, AT3G22072, AT3G22104, AT3G22150, AT3G22220, AT3G22230, AT3G22260, AT3G22520, AT3G22540, AT3G22560, AT3G22570, AT3G22600, AT3G22620, AT3G22730, AT3G22800, AT3G22810,
AT3G22845, AT3G22920, AT3G22968, AT3G22970, AT3G23090, AT3G23145, AT3G23160, AT3G23171, AT3G23175, AT3G23180, AT3G23200, AT3G23255, AT3G23270, AT3G23310, AT3G23550, AT3G23570, AT3G23605, AT3G23633, AT3G23690, AT3G23740, AT3G23750, AT3G23840, AT3G23850, AT3G23910, AT3G23930,
AT3G23940, AT3G24040, AT3G24060, AT3G24068, AT3G24070, AT3G24093, AT3G24100, AT3G24120, AT3G24216, AT3G24255, AT3G24420, AT3G24450, AT3G24460, AT3G24480, AT3G24490, AT3G24513, AT3G24517, AT3G24530, AT3G24535, AT3G24612, AT3G24614, AT3G24640, AT3G24690, AT3G24790, AT3G24830,
AT3G25080, AT3G25210, AT3G25260, AT3G25290, AT3G25400, AT3G25590, AT3G25600, AT3G25610, AT3G25660, AT3G25680, AT3G25700, AT3G25716, AT3G25750, AT3G25805, AT3G25810, AT3G25840, AT3G25990, AT3G26000, AT3G26050, AT3G26140, AT3G26240, AT3G26340, AT3G26445, AT3G26450, AT3G26460,
AT3G26510, AT3G26511, AT3G26550, AT3G26561, AT3G26590, AT3G26610, AT3G26612, AT3G26700, AT3G26720, AT3G26750, AT3G26860, AT3G26880, AT3G26920, AT3G26950, AT3G27025, AT3G27090, AT3G27100, AT3G27110, AT3G27180, AT3G27210, AT3G27240, AT3G27270, AT3G27320, AT3G27325, AT3G27350,
AT3G27360, AT3G27390, AT3G27473, AT3G27520, AT3G27825, AT3G27835, AT3G27880, AT3G27900, AT3G27906, AT3G27910, AT3G28270, AT3G28321, AT3G28440, AT3G28520, AT3G28570, AT3G28610, AT3G28640, AT3G28650, AT3G28680, AT3G28690, AT3G28770, AT3G28780, AT3G28790, AT3G28820, AT3G28925,
AT3G28940, AT3G28950, AT3G29034, AT3G29036, AT3G29070, AT3G29140, AT3G29152, AT3G29180, AT3G29260, AT3G29270, AT3G29340, AT3G29375, AT3G29410, AT3G29560, AT3G29570, AT3G29630, AT3G29636, AT3G29680, AT3G29720, AT3G29740, AT3G29760, AT3G29970, AT3G30160, AT3G30280, AT3G30300,
AT3G30320, AT3G30345, AT3G30380, AT3G30540, AT3G30580, AT3G30730, AT3G30778, AT3G30840, AT3G30841, AT3G31430, AT3G32040, AT3G32050, AT3G32052, AT3G32150, AT3G32904, AT3G32980, AT3G33528, AT3G33530, AT3G42148, AT3G42150, AT3G42160, AT3G42180, AT3G42560, AT3G42628, AT3G42630,
AT3G42860, AT3G42870, AT3G42970, AT3G43180, AT3G43260, AT3G43402, AT3G43490, AT3G43520, AT3G43590, AT3G43610, AT3G43660, AT3G43670, AT3G43850, AT3G43890, AT3G43930, AT3G43940, AT3G43950, AT3G43960, AT3G43980, AT3G44050, AT3G44060, AT3G44091, AT3G44140, AT3G44150, AT3G44160,
AT3G44171, AT3G44190, AT3G44326, AT3G44370, AT3G44450, AT3G44510, AT3G44590, AT3G44610, AT3G44630, AT3G44713, AT3G44718, AT3G44783, AT3G44870, AT3G44935, AT3G44940, AT3G44980, AT3G45070, AT3G45093, AT3G45110, AT3G45243, AT3G45248, AT3G45275, AT3G45330, AT3G45480, AT3G45530,
AT3G45555, AT3G45630, AT3G45638, AT3G45660, AT3G45680, AT3G45690, AT3G45700, AT3G45710, AT3G45720, AT3G45800, AT3G45840, AT3G45910, AT3G45935, AT3G45950, AT3G45955, AT3G46086, AT3G46170, AT3G46190, AT3G46260, AT3G46270, AT3G46280, AT3G46310, AT3G46360, AT3G46370, AT3G46470,
AT3G46500, AT3G46600, AT3G46690, AT3G46700, AT3G46770, AT3G46840, AT3G46850, AT3G46890, AT3G46904, AT3G46950, AT3G46960, AT3G46990, AT3G47160, AT3G47342, AT3G47347, AT3G47348, AT3G47380, AT3G47400, AT3G47543, AT3G47550, AT3G47610, AT3G47670, AT3G47830, AT3G47910, AT3G47920,
AT3G47980, AT3G48180, AT3G48205, AT3G48230, AT3G48275, AT3G48344, AT3G48346, AT3G48380, AT3G48400, AT3G48450, AT3G48460, AT3G48540, AT3G48600, AT3G48660, AT3G48760, AT3G48900, AT3G48940, AT3G48950, AT3G48970, AT3G48980, AT3G49000, AT3G49040, AT3G49210, AT3G49230, AT3G49300,
AT3G49305, AT3G49307, AT3G49320, AT3G49330, AT3G49350, AT3G49450, AT3G49460, AT3G49520, AT3G49710, AT3G49744, AT3G49790, AT3G49810, AT3G49830, AT3G49925, AT3G49930, AT3G49960, AT3G49970, AT3G50020, AT3G50040, AT3G50120, AT3G50123, AT3G50140, AT3G50150, AT3G50230, AT3G50280,
AT3G50290, AT3G50337, AT3G50400, AT3G50540, AT3G50610, AT3G50620, AT3G50640, AT3G50665, AT3G50695, AT3G50780, AT3G50800, AT3G50810, AT3G50840, AT3G50940, AT3G51010, AT3G51057, AT3G51070, AT3G51100, AT3G51130, AT3G51150, AT3G51171, AT3G51190, AT3G51200, AT3G51210, AT3G51290,
AT3G51330, AT3G51400, AT3G51410, AT3G51440, AT3G51530, AT3G51620, AT3G51632, AT3G51642, AT3G51650, AT3G51660, AT3G51700, AT3G51710, AT3G51720, AT3G51940, AT3G51950, AT3G52030, AT3G52060, AT3G52070, AT3G52260, AT3G52320, AT3G52345, AT3G52350, AT3G52390, AT3G52470, AT3G52480,
AT3G52500, AT3G52530, AT3G52565, AT3G52570, AT3G52730, AT3G52742, AT3G52790, AT3G52800, AT3G52920, AT3G53010, AT3G53080, AT3G53100, AT3G53190, AT3G53235, AT3G53360, AT3G53400, AT3G53402, AT3G53550, AT3G53590, AT3G53600, AT3G53830, AT3G53860, AT3G53870, AT3G53910, AT3G53930,
AT3G53950, AT3G54000, AT3G54070, AT3G54100, AT3G54130, AT3G54190, AT3G54200, AT3G54240, AT3G54270, AT3G54530, AT3G54550, AT3G54570, AT3G54740, AT3G54780, AT3G54790, AT3G54800, AT3G54880, AT3G54925, AT3G54930, AT3G55140, AT3G55252, AT3G55290, AT3G55420, AT3G55520, AT3G55550,
AT3G55566, AT3G55573, AT3G55580, AT3G55590, AT3G55720, AT3G55760, AT3G55920, AT3G56050, AT3G56060, AT3G56160, AT3G56200, AT3G56230, AT3G56260, AT3G56270, AT3G56370, AT3G56408, AT3G56590, AT3G56600, AT3G56740, AT3G56810, AT3G56930, AT3G57030, AT3G57072, AT3G57157, AT3G57160,
AT3G57200, AT3G57220, AT3G57280, AT3G57310, AT3G57320, AT3G57380, AT3G57420, AT3G57460, AT3G57480, AT3G57540, AT3G57630, AT3G57800, AT3G58000, AT3G58030, AT3G58060, AT3G58080, AT3G58090, AT3G58130, AT3G58193, AT3G58240, AT3G58260, AT3G58320, AT3G58410, AT3G58510, AT3G58730,
AT3G58795, AT3G58800, AT3G58880, AT3G58890, AT3G59110, AT3G59180, AT3G59210, AT3G59240, AT3G59330, AT3G59370, AT3G59415, AT3G59470, AT3G59590, AT3G59650, AT3G59710, AT3G59730, AT3G59765, AT3G59780, AT3G59800, AT3G59830, AT3G59850, AT3G59870, AT3G59890, AT3G59910, AT3G59950,
AT3G60090, AT3G60238, AT3G60320, AT3G60420, AT3G60480, AT3G60490, AT3G60540, AT3G60560, AT3G60680, AT3G60690, AT3G60730, AT3G60850, AT3G60910, AT3G61160, AT3G61290, AT3G61300, AT3G61400, AT3G61480, AT3G61500, AT3G61610, AT3G61678, AT3G61690, AT3G61700, AT3G61790, AT3G61898,
AT3G61900, AT3G61960, AT3G61962, AT3G62000, AT3G62040, AT3G62050, AT3G62110, AT3G62120, AT3G62140, AT3G62200, AT3G62270, AT3G62310, AT3G62336, AT3G62400, AT3G62470, AT3G62499, AT3G62540, AT3G62550, AT3G62570, AT3G62590, AT3G62620, AT3G62630, AT3G62640, AT3G62650, AT3G62730,
AT3G62735, AT3G62820, AT3G62940, AT3G62950, AT3G62970, AT3G62988, AT3G62990, AT3G63040, AT3G63090, AT3G63210, AT3G63233, AT3G63270, AT3G63460, AT4G00200, AT4G00290, AT4G00300, AT4G00305, AT4G00390, AT4G00420, AT4G00467, AT4G00560, AT4G00651, AT4G00752, AT4G00780, AT4G00810,
AT4G00872, AT4G00905, AT4G00910, AT4G01130, AT4G01140, AT4G01150, AT4G01170, AT4G01330, AT4G01335, AT4G01400, AT4G01410, AT4G01455, AT4G01610, AT4G01650, AT4G01703, AT4G01730, AT4G01735, AT4G01740, AT4G01890, AT4G01895, AT4G01910, AT4G01915, AT4G01920, AT4G01925, AT4G01960,
AT4G02005, AT4G02030, AT4G02100, AT4G02110, AT4G02120, AT4G02170, AT4G02190, AT4G02320, AT4G02325, AT4G02340, AT4G02370, AT4G02420, AT4G02480, AT4G02540, AT4G02550, AT4G02620, AT4G02630, AT4G02660, AT4G02690, AT4G02715, AT4G02750, AT4G02830, AT4G02840, AT4G02880, AT4G02900,
AT4G02910, AT4G03040, AT4G03165, AT4G03170, AT4G03200, AT4G03285, AT4G03290, AT4G03420, AT4G03635, AT4G03740, AT4G03811, AT4G03945, AT4G04077, AT4G04200, AT4G04360, AT4G04630, AT4G04730, AT4G04745, AT4G04750, AT4G04790, AT4G04880, AT4G04925, AT4G04953, AT4G04960, AT4G04985,
AT4G05095, AT4G05150, AT4G05160, AT4G05265, AT4G05400, AT4G05497, AT4G05590, AT4G05620, AT4G05630, AT4G05632, AT4G06676, AT4G06688, AT4G07515, AT4G07524, AT4G07786, AT4G07825, AT4G08025, AT4G08028, AT4G08039, AT4G08151, AT4G08170, AT4G08176, AT4G08230, AT4G08250, AT4G08263,
AT4G08267, AT4G08345, AT4G08395, AT4G08485, AT4G08593, AT4G08630, AT4G08640, AT4G08691, AT4G08790, AT4G08867, AT4G08876, AT4G08960, AT4G09060, AT4G09070, AT4G09090, AT4G09100, AT4G09120, AT4G09160, AT4G09170, AT4G09190, AT4G09420, AT4G09560, AT4G09620, AT4G09630, AT4G09690,
AT4G09731, AT4G09760, AT4G09810, AT4G09830, AT4G09860, AT4G09890, AT4G09930, AT4G10080, AT4G10110, AT4G10150, AT4G10160, AT4G10170, AT4G10200, AT4G10210, AT4G10220, AT4G10230, AT4G10290, AT4G10320, AT4G10330, AT4G10390, AT4G10450, AT4G10470, AT4G10490, AT4G10520, AT4G10530,
AT4G10630, AT4G10695, AT4G10720, AT4G10730, AT4G10810, AT4G10860, AT4G10870, AT4G10890, AT4G10895, AT4G10910, AT4G10930, AT4G10970, AT4G11020, AT4G11030, AT4G11170, AT4G11190, AT4G11211, AT4G11270, AT4G11300, AT4G11355, AT4G11393, AT4G11430, AT4G11550, AT4G11745, AT4G11750,
AT4G11770, AT4G11800, AT4G11845, AT4G11860, AT4G11870, AT4G11876, AT4G11910, AT4G11950, AT4G11970, AT4G11990, AT4G12210, AT4G12220, AT4G12230, AT4G12360, AT4G12410, AT4G12432, AT4G12450, AT4G12490, AT4G12580, AT4G12640, AT4G12650, AT4G12670, AT4G12690, AT4G12820, AT4G12825,
AT4G12890, AT4G12950, AT4G13040, AT4G13050, AT4G13110, AT4G13180, AT4G13190, AT4G13220, AT4G13230, AT4G13245, AT4G13400, AT4G13450, AT4G13505, AT4G13575, AT4G13600, AT4G13690, AT4G13780, AT4G13955, AT4G13992, AT4G14000, AT4G14020, AT4G14104, AT4G14105, AT4G14240, AT4G14280,
AT4G14290, AT4G14300, AT4G14380, AT4G14490, AT4G14500, AT4G14548, AT4G14650, AT4G14720, AT4G14740, AT4G14746, AT4G14780, AT4G14815, AT4G14819, AT4G14900, AT4G14930, AT4G14980, AT4G14990, AT4G15040, AT4G15050, AT4G15060, AT4G15061, AT4G15150, AT4G15160, AT4G15242, AT4G15390,
AT4G15450, AT4G15460, AT4G15470, AT4G15520, AT4G15610, AT4G15700, AT4G15730, AT4G15953, AT4G15960, AT4G15970, AT4G15980, AT4G15990, AT4G16024, AT4G16045, AT4G16060, AT4G16070, AT4G16150, AT4G16155, AT4G16180, AT4G16190, AT4G16195, AT4G16200, AT4G16220, AT4G16230, AT4G16270,
AT4G16360, AT4G16450, AT4G16451, AT4G16560, AT4G16610, AT4G16630, AT4G16670, AT4G16695, AT4G16765, AT4G16835, AT4G16930, AT4G16970, AT4G16980, AT4G17000, AT4G17020, AT4G17080, AT4G17100, AT4G17140, AT4G17210, AT4G17215, AT4G17260, AT4G17280, AT4G17430, AT4G17440, AT4G17453,
AT4G17470, AT4G17505, AT4G17520, AT4G17585, AT4G17610, AT4G17612, AT4G17670, AT4G17690, AT4G17700, AT4G17765, AT4G17790, AT4G17830, AT4G17840, AT4G17850, AT4G17860, AT4G17900, AT4G17975, AT4G18000, AT4G18030, AT4G18060, AT4G18070, AT4G18110, AT4G18180, AT4G18260, AT4G18282,
AT4G18340, AT4G18380, AT4G18395, AT4G18422, AT4G18500, AT4G18540, AT4G18570, AT4G18670, AT4G18690, AT4G18823, AT4G18840, AT4G18850, AT4G18940, AT4G18975, AT4G19010, AT4G19110, AT4G19112, AT4G19160, AT4G19220, AT4G19410, AT4G19420, AT4G19450, AT4G19500, AT4G19510, AT4G19670,
AT4G19750, AT4G19860, AT4G19940, AT4G20000, AT4G20040, AT4G20080, AT4G20200, AT4G20250, AT4G20340, AT4G20430, AT4G20450, AT4G20460, AT4G20470, AT4G20820, AT4G20830, AT4G20860, AT4G21060, AT4G21140, AT4G21215, AT4G21216, AT4G21450, AT4G21570, AT4G21580, AT4G21620, AT4G21630,
AT4G21640, AT4G21700, AT4G21745, AT4G21895, AT4G21920, AT4G21926, AT4G21930, AT4G21970, AT4G22050, AT4G22060, AT4G22110, AT4G22120, AT4G22160, AT4G22170, AT4G22212, AT4G22214, AT4G22230, AT4G22233, AT4G22290, AT4G22420, AT4G22430, AT4G22470, AT4G22485, AT4G22490, AT4G22513,
AT4G22560, AT4G22610, AT4G22630, AT4G22650, AT4G22660, AT4G22666, AT4G22730, AT4G22750, AT4G22770, AT4G22785, AT4G22800, AT4G22810, AT4G22820, AT4G22830, AT4G22870, AT4G22940, AT4G22980, AT4G23000, AT4G23040, AT4G23050, AT4G23090, AT4G23110, AT4G23390, AT4G23432, AT4G23470,
AT4G23530, AT4G23610, AT4G23670, AT4G23680, AT4G23730, AT4G23740, AT4G23760, AT4G23780, AT4G23820, AT4G23840, AT4G23880, AT4G23882, AT4G23895, AT4G23970, AT4G24015, AT4G24050, AT4G24100, AT4G24140, AT4G24200, AT4G24275, AT4G24290, AT4G24420, AT4G24760, AT4G24790, AT4G24805,
AT4G24970, AT4G24973, AT4G24974, AT4G24975, AT4G25070, AT4G25160, AT4G25250, AT4G25400, AT4G25410, AT4G25433, AT4G25610, AT4G25620, AT4G25660, AT4G25690, AT4G25692, AT4G25710, AT4G25719, AT4G25770, AT4G25780, AT4G25845, AT4G26055, AT4G26060, AT4G26120, AT4G26255, AT4G26310,
AT4G26380, AT4G26385, AT4G26390, AT4G26470, AT4G26483, AT4G26485, AT4G26630, AT4G26650, AT4G26660, AT4G26810, AT4G26820, AT4G26910, AT4G26920, AT4G26990, AT4G27100, AT4G27190, AT4G27270, AT4G27290, AT4G27380, AT4G27390, AT4G27450, AT4G27480, AT4G27595, AT4G27620, AT4G27652,
AT4G27654, AT4G27657, AT4G27660, AT4G27740, AT4G27745, AT4G27840, AT4G27850, AT4G27870, AT4G27900, AT4G28030, AT4G28085, AT4G28300, AT4G28330, AT4G28397, AT4G28450, AT4G28460, AT4G28650, AT4G28690, AT4G28840, AT4G28920, AT4G28930, AT4G28940, AT4G29033, AT4G29035, AT4G29240,
AT4G29260, AT4G29270, AT4G29310, AT4G29440, AT4G29520, AT4G29620, AT4G29640, AT4G29690, AT4G29700, AT4G29770, AT4G29890, AT4G29930, AT4G29950, AT4G29960, AT4G30020, AT4G30060, AT4G30090, AT4G30150, AT4G30230, AT4G30260, AT4G30320, AT4G30350, AT4G30410, AT4G30460, AT4G30662,
AT4G30670, AT4G30680, AT4G30690, AT4G30750, AT4G30760, AT4G30770, AT4G30910, AT4G30990, AT4G31130, AT4G31136, AT4G31140, AT4G31330, AT4G31340, AT4G31450, AT4G31470, AT4G31480, AT4G31510, AT4G31630, AT4G31640, AT4G31680, AT4G31790, AT4G31860, AT4G31875, AT4G31930, AT4G32020,
AT4G32030, AT4G32100, AT4G32240, AT4G32270, AT4G32285, AT4G32295, AT4G32340, AT4G32342, AT4G32350, AT4G32370, AT4G32375, AT4G32378, AT4G32380, AT4G32460, AT4G32480, AT4G32510, AT4G32750, AT4G32760, AT4G32785, AT4G32800, AT4G32924, AT4G32930, AT4G32950, AT4G32970, AT4G33070,
AT4G33120, AT4G33150, AT4G33160, AT4G33280, AT4G33310, AT4G33640, AT4G33670, AT4G33690, AT4G33700, AT4G33710, AT4G33720, AT4G33730, AT4G33740, AT4G33820, AT4G33830, AT4G33905, AT4G33985, AT4G34332, AT4G34380, AT4G34412, AT4G34415, AT4G34419, AT4G34480, AT4G34555, AT4G34588,
AT4G34600, AT4G34690, AT4G34695, AT4G34780, AT4G34790, AT4G34800, AT4G34810, AT4G34910, AT4G34920, AT4G34930, AT4G35025, AT4G35030, AT4G35070, AT4G35110, AT4G35130, AT4G35160, AT4G35240, AT4G35380, AT4G35410, AT4G35510, AT4G35519, AT4G35670, AT4G35690, AT4G35710, AT4G35785,
AT4G35820, AT4G35837, AT4G35840, AT4G35850, AT4G35880, AT4G35905, AT4G35985, AT4G35987, AT4G36000, AT4G36032, AT4G36245, AT4G36268, AT4G36370, AT4G36430, AT4G36550, AT4G36580, AT4G36640, AT4G36700, AT4G36750, AT4G36770, AT4G36790, AT4G36850, AT4G36945, AT4G36960, AT4G36980,
AT4G36988, AT4G37020, AT4G37080, AT4G37100, AT4G37220, AT4G37225, AT4G37235, AT4G37250, AT4G37280, AT4G37440, AT4G37480, AT4G37510, AT4G37520, AT4G37690, AT4G37700, AT4G37810, AT4G37820, AT4G37860, AT4G37920, AT4G37950, AT4G38030, AT4G38040, AT4G38060, AT4G38401, AT4G38410,
AT4G38660, AT4G38690, AT4G38730, AT4G38860, AT4G38900, AT4G39020, AT4G39040, AT4G39130, AT4G39140, AT4G39170, AT4G39190, AT4G39270, AT4G39361, AT4G39404, AT4G39420, AT4G39600, AT4G39670, AT4G39700, AT4G39720, AT4G39745, AT4G39760, AT4G39795, AT4G39820, AT4G39830, AT4G39840,
AT4G39900, AT4G39930, AT4G40011, AT4G40080, AT59, AT5G01075, AT5G01090, AT5G01110, AT5G01120, AT5G01170, AT5G01210, AT5G01215, AT5G01225, AT5G01230, AT5G01250, AT5G01280, AT5G01290, AT5G01300, AT5G01320, AT5G01365, AT5G01380, AT5G01660, AT5G01710, AT5G01712, AT5G01720,
AT5G01750, AT5G01760, AT5G01800, AT5G01850, AT5G01881, AT5G01990, AT5G02000, AT5G02080, AT5G02140, AT5G02170, AT5G02180, AT5G02230, AT5G02240, AT5G02330, AT5G02350, AT5G02360, AT5G02370, AT5G02420, AT5G02430, AT5G02480, AT5G02530, AT5G02580, AT5G02590, AT5G02640, AT5G02860,
AT5G02890, AT5G02930, AT5G03010, AT5G03020, AT5G03130, AT5G03310, AT5G03345, AT5G03435, AT5G03500, AT5G03510, AT5G03550, AT5G03610, AT5G03700, AT5G03820, AT5G03830, AT5G03930, AT5G03980, AT5G03995, AT5G04020, AT5G04120, AT5G04386, AT5G04390, AT5G04440, AT5G04480, AT5G04520,
AT5G04680, AT5G04730, AT5G04760, AT5G04830, AT5G04840, AT5G04860, AT5G04910, AT5G04960, AT5G04970, AT5G05050, AT5G05060, AT5G05070, AT5G05090, AT5G05230, AT5G05250, AT5G05280, AT5G05282, AT5G05300, AT5G05310, AT5G05330, AT5G05360, AT5G05450, AT5G05570, AT5G05598, AT5G05600,
AT5G05650, AT5G05710, AT5G05890, AT5G05945, AT5G06020, AT5G06040, AT5G06050, AT5G06060, AT5G06190, AT5G06220, AT5G06270, AT5G06280, AT5G06330, AT5G06370, AT5G06380, AT5G06470, AT5G06490, AT5G06520, AT5G06660, AT5G06670, AT5G06700, AT5G06730, AT5G06770, AT5G06790, AT5G06800,
AT5G06890, AT5G07020, AT5G07030, AT5G07152, AT5G07170, AT5G07225, AT5G07230, AT5G07322, AT5G07360, AT5G07400, AT5G07410, AT5G07420, AT5G07571, AT5G07580, AT5G07620, AT5G07630, AT5G07675, AT5G07710, AT5G07770, AT5G07820, AT5G07860, AT5G07870, AT5G07940, AT5G07970, AT5G08110,
AT5G08200, AT5G08240, AT5G08270, AT5G08315, AT5G08320, AT5G08390, AT5G08391, AT5G08440, AT5G08505, AT5G08510, AT5G08520, AT5G08560, AT5G08565, AT5G08570, AT5G08580, AT5G08650, AT5G08660, AT5G09460, AT5G09461, AT5G09462, AT5G09463, AT5G09490, AT5G09620, AT5G09850, AT5G09876,
AT5G09880, AT5G09960, AT5G09975, AT5G09976, AT5G10010, AT5G10160, AT5G10190, AT5G10210, AT5G10400, AT5G10410, AT5G10420, AT5G10540, AT5G10560, AT5G10620, AT5G10625, AT5G10750, AT5G10770, AT5G10780, AT5G10800, AT5G10960, AT5G10990, AT5G11000, AT5G11010, AT5G11080, AT5G11220,
AT5G11225, AT5G11310, AT5G11325, AT5G11412, AT5G11416, AT5G11420, AT5G11460, AT5G11600, AT5G11610, AT5G11650, AT5G11660, AT5G11830, AT5G11910, AT5G11940, AT5G11970, AT5G12000, AT5G12043, AT5G12050, AT5G12060, AT5G12120, AT5G12220, AT5G12260, AT5G12323, AT5G12880, AT5G12910,
AT5G12930, AT5G12940, AT5G12950, AT5G13500, AT5G13660, AT5G13917, AT5G14035, AT5G14090, AT5G14105, AT5G14290, AT5G14330, AT5G14350, AT5G14360, AT5G14390, AT5G14430, AT5G14460, AT5G14480, AT5G14510, AT5G14580, AT5G14590, AT5G14680, AT5G14710, AT5G14720, AT5G14770, AT5G14790,
AT5G14850, AT5G14860, AT5G14940, AT5G15060, AT5G15070, AT5G15110, AT5G15120, AT5G15180, AT5G15190, AT5G15200, AT5G15270, AT5G15320, AT5G15360, AT5G15500, AT5G15510, AT5G15570, AT5G15670, AT5G15700, AT5G15710, AT5G15750, AT5G15780, AT5G15790, AT5G15815, AT5G15820, AT5G15910,
AT5G16040, AT5G16070, AT5G16090, AT5G16110, AT5G16120, AT5G16140, AT5G16220, AT5G16250, AT5G16453, AT5G16520, AT5G16567, AT5G16590, AT5G16640, AT5G16700, AT5G16730, AT5G16740, AT5G16890, AT5G16920, AT5G16930, AT5G17040, AT5G17070, AT5G17073, AT5G17130, AT5G17140, AT5G17350,
AT5G17440, AT5G17460, AT5G17570, AT5G17580, AT5G17600, AT5G17630, AT5G17700, AT5G17720, AT5G17730, AT5G17740, AT5G17795, AT5G17820, AT5G18015, AT5G18065, AT5G18090, AT5G18130, AT5G18150, AT5G18260, AT5G18310, AT5G18362, AT5G18400, AT5G18403, AT5G18404, AT5G18420, AT5G18490,
AT5G18500, AT5G18550, AT5G18610, AT5G18661, AT5G18770, AT5G18850, AT5G18950, AT5G18980, AT5G19025, AT5G19070, AT5G19095, AT5G19170, AT5G19257, AT5G19270, AT5G19340, AT5G19480, AT5G19490, AT5G19500, AT5G19580, AT5G19590, AT5G19710, AT5G19740, AT5G19860, AT5G19875, AT5G19900,
AT5G20030, AT5G20050, AT5G20060, AT5G20110, AT5G20447, AT5G20550, AT5G20560, AT5G20660, AT5G20670, AT5G20700, AT5G20736, AT5G20740, AT5G20810, AT5G20856, AT5G20858, AT5G20860, AT5G20885, AT5G20950, AT5G21070, AT5G21080, AT5G21090, AT5G21100, AT5G21125, AT5G21130, AT5G21950,
AT5G21970, AT5G22070, AT5G22090, AT5G22270, AT5G22310, AT5G22315, AT5G22355, AT5G22390, AT5G22400, AT5G22460, AT5G22480, AT5G22560, AT5G22580, AT5G22608, AT5G22791, AT5G22810, AT5G22875, AT5G22930, AT5G22960, AT5G23170, AT5G23180, AT5G23212, AT5G23280, AT5G23390, AT5G23430,
AT5G23460, AT5G23490, AT5G23520, AT5G23540, AT5G23550, AT5G23680, AT5G23690, AT5G23700, AT5G23750, AT5G23820, AT5G23830, AT5G23840, AT5G23900, AT5G23903, AT5G23910, AT5G23930, AT5G24000, AT5G24010, AT5G24155, AT5G24206, AT5G24210, AT5G24230, AT5G24260, AT5G24313, AT5G24316,
AT5G24318, AT5G24320, AT5G24355, AT5G24370, AT5G24390, AT5G24500, AT5G24650, AT5G24760, AT5G24830, AT5G24890, AT5G25170, AT5G25280, AT5G25310, AT5G25360, AT5G25420, AT5G25530, AT5G25550, AT5G25757, AT5G25860, AT5G25920, AT5G25930, AT5G25940, AT5G25990, AT5G26146, AT5G26150,
AT5G26160, AT5G26200, AT5G26250, AT5G26270, AT5G26290, AT5G26300, AT5G26622, AT5G26630, AT5G26670, AT5G26673, AT5G26730, AT5G26740, AT5G26810, AT5G26890, AT5G26970, AT5G27220, AT5G27238, AT5G27280, AT5G27330, AT5G27340, AT5G27370, AT5G27430, AT5G27606, AT5G27690, AT5G27770,
AT5G27810, AT5G27850, AT5G27860, AT5G27870, AT5G27930, AT5G27980, AT5G27990, AT5G28050, AT5G28060, AT5G28090, AT5G28190, AT5G28262, AT5G28288, AT5G28300, AT5G28442, AT5G28470, AT5G28500, AT5G28642, AT5G28720, AT5G28910, AT5G28931, AT5G32440, AT5G32470, AT5G32613, AT5G33280,
AT5G33370, AT5G34780, AT5G34869, AT5G35180, AT5G35200, AT5G35370, AT5G35375, AT5G35405, AT5G35450, AT5G35460, AT5G35480, AT5G35526, AT5G35540, AT5G35560, AT5G35603, AT5G35605, AT5G35610, AT5G35680, AT5G35730, AT5G35732, AT5G35926, AT5G35930, AT5G35945, AT5G35995, AT5G36000,
AT5G36002, AT5G36130, AT5G36200, AT5G36210, AT5G36240, AT5G37040, AT5G37430, AT5G37473, AT5G37474, AT5G37478, AT5G37650, AT5G37710, AT5G37740, AT5G37790, AT5G37910, AT5G37980, AT5G37990, AT5G38010, AT5G38020, AT5G38080, AT5G38100, AT5G38170, AT5G38200, AT5G38240, AT5G38270,
AT5G38300, AT5G38310, AT5G38314, AT5G38340, AT5G38380, AT5G38500, AT5G38540, AT5G38610, AT5G38690, AT5G38710, AT5G38760, AT5G38950, AT5G38960, AT5G38980, AT5G38990, AT5G39000, AT5G39010, AT5G39024, AT5G39030, AT5G39090, AT5G39220, AT5G39230, AT5G39365, AT5G39370, AT5G39470,
AT5G39471, AT5G39480, AT5G39560, AT5G39570, AT5G39630, AT5G39730, AT5G39970, AT5G40000, AT5G40080, AT5G40270, AT5G40460, AT5G40590, AT5G40595, AT5G40600, AT5G40630, AT5G40645, AT5G40700, AT5G40710, AT5G40720, AT5G40790, AT5G40900, AT5G40945, AT5G40981, AT5G41020, AT5G41030,
AT5G41100, AT5G41190, AT5G41270, AT5G41280, AT5G41290, AT5G41350, AT5G41380, AT5G41390, AT5G41440, AT5G41460, AT5G41470, AT5G41605, AT5G41612, AT5G41614, AT5G41630, AT5G41690, AT5G41750, AT5G41810, AT5G41908, AT5G42140, AT5G42146, AT5G42150, AT5G42210, AT5G42220, AT5G42223,
AT5G42232, AT5G42290, AT5G42320, AT5G42325, AT5G42350, AT5G42360, AT5G42370, AT5G42405, AT5G42410, AT5G42420, AT5G42430, AT5G42440, AT5G42500, AT5G42504, AT5G42510, AT5G42530, AT5G42591, AT5G42660, AT5G42690, AT5G42740, AT5G42840, AT5G42860, AT5G42905, AT5G42910, AT5G43000,
AT5G43040, AT5G43150, AT5G43180, AT5G43420, AT5G43450, AT5G43455, AT5G43460, AT5G43535, AT5G43540, AT5G43670, AT5G43680, AT5G43695, AT5G43710, AT5G43740, AT5G43790, AT5G43830, AT5G43870, AT5G43920, AT5G43930, AT5G43960, AT5G44020, AT5G44065, AT5G44080, AT5G44150, AT5G44250,
AT5G44290, AT5G44345, AT5G44350, AT5G44360, AT5G44390, AT5G44540, AT5G44562, AT5G44578, AT5G44580, AT5G44630, AT5G44705, AT5G44710, AT5G44820, AT5G44860, AT5G44894, AT5G44900, AT5G44910, AT5G44980, AT5G45030, AT5G45095, AT5G45170, AT5G45230, AT5G45275, AT5G45280, AT5G45320,
AT5G45350, AT5G45460, AT5G45470, AT5G45475, AT5G45500, AT5G45510, AT5G45540, AT5G45580, AT5G45630, AT5G45640, AT5G45650, AT5G45720, AT5G45780, AT5G45790, AT5G45840, AT5G45880, AT5G45910, AT5G45920, AT5G45950, AT5G45973, AT5G46070, AT5G46080, AT5G46090, AT5G46100, AT5G46140

Family: HB
Product: homeobox protein 5
GEO sample: GSM1925332
